# RBBP5 (RB binding protein 5, histone lysine methyltransferase complex subunit)

Organism: Homo sapiens
Source: TransmiR v3, literature

Activated microRNAs (2):
- hsa-mir-146a: PMID 24699235
- hsa-mir-155: PMID 24699235
